NAD+ kinase activity
Xenopus tropicalis, Gene Ontology annotations

Catalysis of the reaction: ATP + NAD+ = ADP + H+ + NADP+.

Identifier: GO:0003951
Synonyms: NAD kinase activity
Parent terms: is a kinase activity; is a phosphotransferase activity, alcohol group as acceptor
Aspect: molecular function
Evidence codes: IBA biological aspect of ancestor; IEA electronic annotation; ISS sequence or structural similarity

Genes annotated directly (2):
- nadk (NAD kinase): enables, IEA; IBA
- nadk2 (NAD kinase 2, mitochondrial): enables, IEA; ISS; IBA
